Organism: Rattus norvegicus
Source: Rat Genome Database, Mammalian Phenotype annotations

Genes whose perturbation gives this phenotype (1):
- Gad1 (glutamate decarboxylase 1): PMID:33293518

Phenotype: decreased gamma-aminobutyric acid level
reduction in the amount of gamma-aminobutyric acid, a non-proteinogenic gamma-amino acid that is not incorporated into proteins and acts as the chief inhibitory neurotransmitter in the mammalian central nervous system
Identifier: MP:0030733
Synonyms: decreased 4-aminobutanoic acid level; decreased 4-aminobutyric acid level; decreased GABA level; reduced GABA level; reduced gamma-aminobutyric acid level
Parent terms: is a abnormal gamma-aminobutyric acid level
